Disease: Meckel syndrome 2
Species: Mus musculus
Database: Alliance of Genome Resources disease annotations
Description: A Meckel syndrome that has material basis in an autosomal recessive mutation of the TMEM216 gene on chromosome 11q12.2.
Identifier: DOID:0070116
Synonyms: Meckel-Gruber syndrome, type 2; Meckel syndrome type 2; MKS2
Parent terms: is a Meckel syndrome; is a polycystic kidney disease; is a Encephalocele; is a Ciliary Motility Disorders
Evidence codes: IEA electronic annotation

Associated genes (1):
- Tmem216 (transmembrane protein 216): implicated via orthology, IEA based on TMEM216 (Hsa)
